# GO0007595 lactation

Organism: Mus musculus
Source: miEAA, miRWalk GO mature

microRNAs (27):
mmu-miR-20b-5p, mmu-miR-17-5p, mmu-miR-134-5p, mmu-miR-150-5p, mmu-miR-93-5p, mmu-miR-301b-3p, mmu-miR-19b-3p, mmu-miR-9-5p, mmu-miR-7b-5p, mmu-miR-758-3p, mmu-miR-466h-5p, mmu-miR-324-3p, mmu-miR-107-3p, mmu-miR-16-5p, mmu-let-7b-5p, mmu-miR-181a-5p, mmu-miR-298-5p, mmu-miR-124-3p, mmu-miR-449a-5p, mmu-miR-103-3p, mmu-miR-340-5p, mmu-miR-297a-5p, mmu-miR-195a-5p, mmu-miR-122-5p, mmu-miR-146a-5p,
mmu-miR-15a-5p, mmu-miR-190a-5p
